GO Molecular Function Annotations 2015
Organism: Homo sapiens
Source: Harmonizome

## testosterone 6-beta-hydroxylase activity
Catalysis of the reaction: testosterone + donor-H2 + O2 = 6-beta-hydroxytestosterone + H2O. (Gene Ontology, GO_0050649)
Genes: CYP3A4

## c-4 methylsterol oxidase activity
Catalysis of the reaction: 4,4-dimethyl-5-alpha-cholesta-8,24-dien-3-beta-ol + NAD(P)H + H(+) + O2 = 4-beta-hydroxymethyl-4-alpha-methyl-5-alpha-cholesta-8,24-dien-3-beta-ol + NAD(P)+ + H2O. (Gene Ontology, GO_0000254)
Genes: MSMO1

## adp-ribosylarginine hydrolase activity
Catalysis of the reaction: N2-(ADP-D-ribosyl)-L-arginine + H2O = L-arginine + ADP-ribose. (Gene Ontology, GO_0003875)
Genes: ADPRH, ADPRHL1

## l-glucuronate reductase activity
Catalysis of the reaction: L-gulonate + NADP(+) = D-glucuronate + H(+) + NADPH. (Gene Ontology, GO_0047939)
Genes: AKR1A1

## dolichyl-phosphate beta-glucosyltransferase activity
Catalysis of the reaction: UDP-glucose + dolichyl phosphate = UDP + dolichyl beta-D-glucosyl phosphate. (Gene Ontology, GO_0004581)
Genes: ALG5

## raffinose alpha-galactosidase activity
Catalysis of the reaction: raffinose + H2O = alpha-D-galactose + sucrose. (Gene Ontology, GO_0052692)
Genes: GLA

## substance k receptor activity
Combining with substance K, the peptide His-Lys-Thr-Asp-Ser-Phe-Val-Gly-Leu-Met, to initiate a change in cell activity. (Gene Ontology, GO_0016497)
Genes: TACR2

## phosphopantothenate--cysteine ligase activity
Catalysis of the reaction: CTP + (R)-4'-phosphopantothenate + L-cysteine = CMP + diphosphate + (R)-4'-phosphopantothenoyl-L-cysteine. Cysteine can be replaced by some of its derivatives. (Gene Ontology, GO_0004632)
Genes: PPCS

## glycogen (starch) synthase activity
Catalysis of the reaction: UDP-glucose + (1,4)-alpha-D-glucosyl(n) = UDP + (1,4)-alpha-D-glucosyl(n+1). (Gene Ontology, GO_0004373)
Genes: GYS1, GYS2

## copii adaptor activity
The binding activity of a molecule that brings together the COPII vesicle proteins and one or more other molecules, permitting them to function in a coordinated way. (Gene Ontology, GO_0097020)
Genes: TEX261

## sumo-specific protease activity
Catalysis of the hydrolysis of SUMO, a small ubiquitin-related modifier, from previously sumoylated substrates. (Gene Ontology, GO_0016929)
Genes: SENP1, SENP2, SENP6, USPL1

## n1-acetylspermine:oxygen oxidoreductase (n1-acetylspermidine-forming) activity
Catalysis of the reaction: N1-acetylspermine + oxygen + H2O = N1-acetylspermidine + 3-aminopropanal + hydrogen peroxide. (Gene Ontology, GO_0052895)
Genes: SMOX

## dihydrolipoamide s-acyltransferase activity
Catalysis of the reaction: acyl-CoA + dihydrolipoamide = CoA + S-acyldihydrolipoamide. (Gene Ontology, GO_0030523)
Genes: DLAT

## calcium-independent phospholipase a2 activity
Catalysis of the reaction: phosphatidylcholine + H2O = 1-acylglycerophosphocholine + a carboxylate. This reaction does not require Ca2+. (Gene Ontology, GO_0047499)
Genes: PLA2G15, PLA2G4C, PLA2G6, PLA2G7, PNPLA8

## ceramide binding
Interacting selectively and non-covalently with any ceramide, a class of lipids that is composed of sphingosine linked to a fatty acid. Ceramides are a major component of cell membranes. (Gene Ontology, GO_0097001)
Genes: CLIP3, CERT1, CPTP, PLEKHA8

## 5-oxoprolinase (atp-hydrolyzing) activity
Catalysis of the reaction: 5-oxo-L-proline + ATP + 2 H(2)O = L-glutamate + ADP + 2 H(+) + phosphate. (Gene Ontology, GO_0017168)
Genes: OPLAH

## phosphatidylethanolamine n-methyltransferase activity
Catalysis of the reaction: S-adenosyl-L-methionine + phosphatidylethanolamine = S-adenosyl-L-homocysteine + H(+) + phosphatidyl-N-methylethanolamine. (Gene Ontology, GO_0004608)
Genes: PEMT

## succinyl-coa hydrolase activity
Catalysis of the reaction: H(2)O + succinyl-CoA = CoA + H(+) + succinate. (Gene Ontology, GO_0004778)
Genes: ACOT4

## phenylethanolamine n-methyltransferase activity
Catalysis of the reaction: S-adenosyl-L-methionine + phenylethanolamine = S-adenosyl-L-homocysteine + N-methylphenylethanolamine. (Gene Ontology, GO_0004603)
Genes: PNMT

## interleukin-5 receptor activity
Combining with interleukin-5 and transmitting the signal from one side of the membrane to the other to initiate a change in cell activity. (Gene Ontology, GO_0004914)
Genes: CSF2RB, IL5RA

## erythropoietin receptor activity
Combining with erythropoietin and transmitting the signal from one side of the membrane to the other to initiate a change in cell activity. (Gene Ontology, GO_0004900)
Genes: EPOR

## phosphoglycerate mutase activity
Catalysis of the reaction: 2-phospho-D-glycerate = 3-phospho-D-glycerate. (Gene Ontology, GO_0004619)
Genes: BPGM, PGAM1, PGAM2, PGAM4

## lys48-specific deubiquitinase activity
Hydrolysis of Lys48-linked ubiquitin unit(s) from a ubiquitinated protein. (Gene Ontology, GO_1990380)
Genes: ATXN3, OTUD7B, YOD1

## acetoacetate-coa ligase activity
Catalysis of the reaction: acetoacetate + ATP + CoA = acetoacetyl-CoA + AMP + diphosphate + H(+). (Gene Ontology, GO_0030729)
Genes: AACS

## polyprenyldihydroxybenzoate methyltransferase activity
Catalysis of the reaction: S-adenosyl-L-methionine + 3-polyprenyl-4,5-dihydroxybenzoate = S-adenosyl-L-homocysteine + 3-polyprenyl-4-hydroxy-5-methoxybenzoate + H+. (Gene Ontology, GO_0010420)
Genes: COQ3

## glycogen phosphorylase activity
Catalysis of the reaction: glycogen + phosphate = maltodextrin + alpha-D-glucose 1-phosphate. (Gene Ontology, GO_0008184)
Genes: PYGB, PYGL, PYGM

## methylthiotransferase activity
Catalysis of the addition of a methylthioether group (-SCH3) to a nucleic acid or protein acceptor. (Gene Ontology, GO_0035596)
Genes: CDKAL1

## cxcr4 chemokine receptor binding
Interacting selectively and non-covalently with a CXCR4 chemokine receptor. (Gene Ontology, GO_0031723)
Genes: TFF2

## acetylpyruvate hydrolase activity
Catalysis of the reaction: acetylpyruvate + H(2)O = acetate + H(+) + pyruvate. (Gene Ontology, GO_0018773)
Genes: FAHD1

## mannose-1-phosphate guanylyltransferase activity
Catalysis of the reaction: alpha-D-mannose 1-phosphate + GTP = diphosphate + GDP-alpha-D-mannose. (Gene Ontology, GO_0004475)
Genes: GMPPB

